Organism: Mus musculus
Source: Alliance of Genome Resources disease annotations
Evidence codes: IEA electronic annotation

Associated genes (1):
- Tmem151a (transmembrane protein 151A): implicated via orthology, IEA based on TMEM151A (Hsa)

Disease: episodic kinesigenic dyskinesia 3
A dystonia characterized by dystonia, chorea, athetosis, and other hyperkinetic movements that has material basis in heterozygous mutation in the TMEM151A gene on chromosome 11q13.
Identifier: DOID:0060944
Synonyms: EKD3; TMEM151A-RELATED CONDITION
Parent terms: is a autosomal dominant disease; is a dystonia
